Organism: Homo sapiens
Source: Harmonizome dataset DisGeNET Gene-Disease Associations
Set type: disease
Association: gene-disease associations curated from genetic association studies
Measurement: genetic association by data aggregation from genome-wide association and other genetic association studies

Genes (7):
COL7A1, GATA6, SIRT1, TBX1, TBX2, TBX3, TGFBR2

Set: Inguinal Hernia, Indirect
Link: https://www.disgenet.org/browser/0/1/0/C0019296
